Curated gene-disease associations, DisGeNET
Organism: Homo sapiens
Each line gives the genes, then the name.

SLC6A19 -> IMINOGLYCINURIA, DIGENIC
CARD11 -> IMMUNODEFICIENCY 11
CARD11 -> IMMUNODEFICIENCY 11B WITH ATOPIC DERMATITIS
MALT1 -> IMMUNODEFICIENCY 12
UNC119 -> IMMUNODEFICIENCY 13
IKBKB -> IMMUNODEFICIENCY 15A
IKBKB -> IMMUNODEFICIENCY 15B
TNFRSF4 -> IMMUNODEFICIENCY 16
CD3G -> IMMUNODEFICIENCY 17
CD3E -> IMMUNODEFICIENCY 18
CD3E -> IMMUNODEFICIENCY 18, SCID VARIANT
CD3D -> IMMUNODEFICIENCY 19
FCGR3A -> IMMUNODEFICIENCY 20
LCK -> IMMUNODEFICIENCY 22
PGM3 -> IMMUNODEFICIENCY 23
CTPS1 -> IMMUNODEFICIENCY 24
PRKDC -> IMMUNODEFICIENCY 26 WITH OR WITHOUT NEUROLOGIC ABNORMALITIES
IFNGR1 -> IMMUNODEFICIENCY 27A
IFNGR1 -> IMMUNODEFICIENCY 27B
IFNGR2 -> IMMUNODEFICIENCY 28
IL12B -> IMMUNODEFICIENCY 29
IL12RB1 -> IMMUNODEFICIENCY 30
STAT1 -> IMMUNODEFICIENCY 31A
STAT1 -> IMMUNODEFICIENCY 31B
IRF8 -> IMMUNODEFICIENCY 32A
IRF8 -> IMMUNODEFICIENCY 32B
PIK3R1 -> IMMUNODEFICIENCY 36
BCL10 -> IMMUNODEFICIENCY 37
ISG15 -> IMMUNODEFICIENCY 38 WITH BASAL GANGLIA CALCIFICATION
IRF7 -> IMMUNODEFICIENCY 39
DOCK2 -> IMMUNODEFICIENCY 40
RORC -> IMMUNODEFICIENCY 42
STAT2, IFNAR2 -> IMMUNODEFICIENCY 44
IFNAR2, STAT2 -> IMMUNODEFICIENCY 45
TFRC -> IMMUNODEFICIENCY 46
ATP6AP1 -> IMMUNODEFICIENCY 47
BCL11B -> IMMUNODEFICIENCY 49
MSN -> IMMUNODEFICIENCY 50
IL17RA -> IMMUNODEFICIENCY 51
LAT -> IMMUNODEFICIENCY 52
